Relations of Homo sapiens ADRA2C in curated interaction databases, through Pathway Commons

ADRA2C interacts with ADRA2A (IntAct) [PMID 16605244]; CCDC24 (IntAct/BioGRID) [PMID 32296183]; CHCHD2 (IntAct/BioGRID) [PMID 32296183]; CNPY2 (IntAct/BioGRID) [PMID 32296183]; EIF2B1 (BioGRID/HPRD) [PMID 9235896]; GNAO1 (HPRD) [PMID 1349607]; HGS (IntAct/BioGRID) [PMID 32296183]; KLHL38 (IntAct/BioGRID) [PMID 32296183]; KRT34 (IntAct/BioGRID) [PMID 32296183]; MDFI (IntAct/BioGRID) [PMID 32296183]; MEIS2 (IntAct/BioGRID) [PMID 32296183]; MGAT5B (BioGRID) [PMID 32296183]; MKRN3 (IntAct/BioGRID) [PMID 32296183]; P4HA3 (IntAct/BioGRID) [PMID 32296183]; PPP1R9B (BioGRID) [PMID 11154706]; TRIM25 (BioGRID) [PMID 29117863]; UCHL1 (BioGRID) [PMID 19477270]; WWOX (IntAct/BioGRID) [PMID 32296183]; YWHAZ (HPRD) [PMID 10224112].